# sarcosine dehydrogenase activity

Organism: Canis lupus familiaris
Source: Gene Ontology annotations
Aspect: molecular function
Evidence codes: IBA biological aspect of ancestor; IEA electronic annotation

Catalysis of the reaction: sarcosine + H2O + electron-transfer flavoprotein = glycine + formaldehyde + reduced electron-transfer flavoprotein.

Genes annotated directly (1):
- SARDH (sarcosine dehydrogenase): enables, IEA; IBA

Identifier: GO:0008480
Parent terms: is a oxidoreductase activity, acting on the CH-NH group of donors, flavin as acceptor
